Pathway: fenoprofen pharmacodynamics pathway
Species: Rattus norvegicus
Database: Rat Genome Database Pathway Ontology annotations
Description: The pathway of fenoprofen-target interaction and of the biochemical or physiological responses to drug. The drug is used in the treatment of rheumatoid arthritis and mild pain.  Genetic variations can cause differences in the response of the organism to the drug.
Identifier: PW:0002280
Parent terms: is a fenoprofen drug pathway
Evidence codes: ISO sequence orthology

Genes annotated directly: ISO from SMPDB (27):
Akr1c3, Alox12, Alox12b, Alox15, Alox15b, Alox5, Cbr1, Cyp2b3, Cyp2c79, Cyp2e1, Cyp2j4, Cyp2u1, Cyp4f18, Cyp4f6, Ephx2, Ggt1, Gpx1, Lta4h, Ltc4s, Pla2g4b, Prxl2b, Ptgds, Ptges, Ptgis, Ptgs1,
Ptgs2, Tbxas1
